# central nervous system myelin maintenance

Organism: Homo sapiens
Source: miEAA, miRPathDB GO Biological process mature

microRNAs (4):
hsa-miR-21-5p hsa-miR-425-5p hsa-miR-2861 hsa-miR-17-3p
